GO term: signaling receptor activity
Species: Arabidopsis thaliana
Database: Gene Ontology annotations
Description: Receiving a signal and transmitting it in the cell to initiate a change in cell activity. A signal is a physical entity or change in state that is used to transfer information in order to trigger a response.
Identifier: GO:0038023
Synonyms: receptor activity involved in signal transduction; signalling receptor activity
Parent terms: is a molecular transducer activity
Child terms with annotated genes: peptide receptor activity (20); transmembrane signaling receptor activity (124); photoreceptor activity (13); coreceptor activity (5); neurotransmitter receptor activity (1); pattern recognition receptor activity (4); auxin receptor activity (9); ethylene receptor activity (5); immune receptor activity (3)
Aspect: molecular function
Evidence codes: IBA biological aspect of ancestor; IDA direct assay; IEA electronic annotation; IMP mutant phenotype; ISS sequence or structural similarity

Genes annotated directly (10):
- RPS5 (Disease resistance protein (CC-NBS-LRR class) family): enables, IMP PMID:22331412
- RCAR3 (regulatory components of ABA receptor 3): enables, IDA PMID:19407143; IDA PMID:19624469; IDA PMID:19769575; IBA
- PYR1 (Polyketide cyclase/dehydrase and lipid transport superfamily protein): enables, IDA PMID:19624469; IMP PMID:19933100; IBA; IEA
- MLP423 (MLP-like protein 423): enables, IEA
- PYL2 (PYR1-like 2): enables, IDA PMID:19898420; ISS; IBA; IEA
- RCAR1 (regulatory component of ABA receptor 1): enables, IDA PMID:19407143; ISS; IBA
- PYL5 (Polyketide cyclase/dehydrase and lipid transport superfamily protein): enables, IDA PMID:19407143; IDA PMID:19624469; IBA
- PYL4 (PYR1-like 4): enables, IDA PMID:19624469; ISS; IBA
- PYL1 (PYR1-like 1): enables, IDA PMID:19407143; IDA PMID:19898420; ISS; IBA; 1 more
- MAP18 (microtubule-associated protein 18): enables, IDA PMID:23445487

Genes annotated directly: enables, IBA (46):
AT1G13230, AT1G33600, AT1G34110, AT1G35710, AT3G25670, AT3G47580, AT4G08850, AT4G39270, ATGLR1.2, BAM1, BAM2, BAM3, BRI1, BRL1, BRL2, BRL3, CLV2, EFR, GLR1.1, GLR1.3, GLR1.4, GLR2, GLR2.1, GLR2.2, GLR2.3,
GLR2.4, GLR2.5, GLR2.6, GLR2.7, GLR2.8, GLR2.9, GLR3.3, GLR3.4, GLR3.5, GLR3.6, GLR5, GLUR2, HHP1, HHP2, HHP3, HHP4, HHP5, RIC7, RLP16, RLP29, TMM

Genes annotated directly: enables, ISS; IBA (7):
- PYL13 (PYR1-like 13)
- PYL12 (PYR1-like 12)
- PYL10 (PYR1-like 10)
- PYL3 (PYR1-like 3)
- PYL6 (PYR1-like 6)
- PYL7 (PYR1-like 7)
- PYL11 (PYR1-like 11)

Further genes annotated to more specific terms (148):
SERK2, PHYD, AT2G43690, CR4, AT1G15530, ERS1, LYK3, RK3, PHYC, GRH1, FKF1, XIP1, LECRKA4.3, AT1G70110, GER3, PSY1R, AT3G59740, AT2G43700, AT4G26540, AT5G48940, AT3G06630, LecRK-I.9, ETR1, AT5G56040, GER1,
HK2, AFB2, PHYE, AFB4, PHYA, PHYB, ERS2, Cand8, AT5G60270, AT5G59660, PSKR1, AT3G46760, FLS2, AFB3, SD1-29, RPP1, AT4G00300, AT4G02420, FER, CRY2, AT5G45780, AT3G45430, NIK3, AT3G24240, AT4G04960,
SERK5, AT3G45420, CERK1, AT4G02410, LECRKA4.1, RLP42, AT2G01820, HT1, AFB5, ABCC5, AT2G41820, RK1, AT5G65240, HLECRK, AT2G23950, NIK1, AT1G33610, AT5G60310, RLK, CRN, AT2G29250, ETR2, AT3G59730, EMS1, AT5G59670,
AT3G45440, AT5G59700, AT5G59260, AT1G72180, AT2G29220, TOC132, RGS1, PHOT1, AT2G21480, AT1G52310, AT5G67140, ANX1, AT3G08870, PHOT2, ZTL, AT5G38990, AT3G53810, AT5G10290, AT1G24650, AT5G63710, SOBIR1, GCR1, RPP13, RGF1, AT3G23750,
AT3G45410, AT3G45390, AT5G60320, LKP2, PEPR1, AT2G23200, WOL, RK2, ANX2, AT5G49770, ER, LEA4-5, SARK, CRY1, HK3, AT4G28350, AT3G02880, HAE, AT2G25790, LECRKA4.2, AT1G70130, AT3G45330, AT3G59750, AT3G55550, Cand2,
RPN10, SERK4, TIR1, SERK1, HERK1, NIK2, TMK1, LRR XI-23, PSKR2, AT4G29050, AT5G59270, AT3G21340, AT5G39000, PR5K, RPP4, HK1, BAK1, AT5G60280, RLP23, EIN4, TOC159, AT5G61350, AT5G49760
